# sphingolipid metabolism

Organism: Homo sapiens
Source: Harmonizome dataset KEGG Pathways
Set type: pathway
Association: protein-pathway associations from curated pathways
Measurement: association by literature curation

The chemical reactions and pathways involving sphingolipids, any of a class of lipids containing the long-chain amine diol sphingosine or a closely related base (a sphingoid). (Gene Ontology, GO_0006665)

Genes (36):
SGPP1, GAL3ST1, SGMS2, ARSL, SMPD3, SPTLC2, PLPP2, PLPP1, GLA, UGCG, SPTLC1, B4GALT6, ARSA, SMPD2, UGT8, NEU1, CERK, SPHK1, GALC, SGMS1, SMPD1, LCT, SGPP2, NEU2, ARSD,
SMPD4, DEGS2, DEGS1, NEU4, ASAH1, GBA1, ENPP7, SPHK2, GLB1, PLPP3, NEU3

Link: http://www.genome.jp/kegg/pathway/hsa/hsa00600.html
